Relations of Homo sapiens DZANK1 in curated interaction databases, through Pathway Commons

DZANK1 interacts with CORO2A (BioGRID) [PMID 33961781]; DYNLL1 (IntAct/BioGRID) [PMID 27173435]; DYNLL2 (IntAct/BioGRID) [PMID 27173435]; ELAVL1 (BioGRID) [PMID 19322201]; GFI1B (IntAct/BioGRID/HPRD) [PMID 16713569]; GLIPR1 (BioGRID) [PMID 23333597]; HNF4A (BIND) [PMID 14988562]; PHKA1 (BioGRID) [PMID 33961781].